Organism: Rattus norvegicus
Source: Gene Ontology annotations
Aspect: biological process
Evidence codes: IEA electronic annotation; ISO sequence orthology

Genes annotated directly (3):
- Bmp4 (bone morphogenetic protein 4): involved in, IEA
- Gja1 (gap junction protein, alpha 1): involved in, ISO
- Mmrn2 (multimerin 2): involved in, IEA; ISO

Further genes annotated to more specific terms (39):
- Abl1 (ABL proto-oncogene 1, non-receptor tyrosine kinase)
- Agt (angiotensinogen)
- Agtr1a (angiotensin II receptor, type 1a)
- Agtr1b (angiotensin II receptor, type 1b)
- Agtr2 (angiotensin II receptor, type 2)
- Alox12 (arachidonate 12-lipoxygenase, 12S type)
- Ar (androgen receptor)
- Ctnnb1 (catenin beta 1)
- Egf (epidermal growth factor)
- Fgf2 (fibroblast growth factor 2)
- Gata3 (GATA binding protein 3)
- Gdnf (glial cell derived neurotrophic factor)
- Grem1 (gremlin 1, DAN family BMP antagonist)
- Hoxb7 (homeo box B7)
- Itgax (integrin subunit alpha X)
- Lcn2 (lipocalin 2)
- Lgr4 (leucine-rich repeat-containing G protein-coupled receptor 4)
- Lhx1 (LIM homeobox 1)
- Lif (LIF, interleukin 6 family cytokine)
- Maged1 (MAGE family member D1)
- Mdk (midkine)
- Mir21 (microRNA 21)
- Nog (noggin)
- Pax2 (paired box 2)
- Pax8 (paired box 8)
- Pdgfra (platelet derived growth factor receptor alpha)
- Pik3cd (phosphatidylinositol-4,5-bisphosphate 3-kinase, catalytic subunit delta)
- Sall1 (spalt-like transcription factor 1)
- Sirt6 (sirtuin 6)
- Six1 (SIX homeobox 1)
- Six4 (SIX homeobox 4)
- Smo (smoothened, frizzled class receptor)
- Sox8 (SRY-box transcription factor 8)
- Sox9 (SRY-box transcription factor 9)
- Stox1 (storkhead box 1)
- Tgfb1 (transforming growth factor, beta 1)
- Vegfa (vascular endothelial growth factor A)
- Wnt2b (Wnt family member 2B)
- Wnt4 (Wnt family member 4)

GO term: positive regulation of morphogenesis of an epithelium
Any process that activates or increases the frequency, rate or extent of morphogenesis of an epithelium.
Identifier: GO:1905332
Synonyms: positive regulation of epithelium morphogenesis; up regulation of epithelium morphogenesis; up regulation of morphogenesis of an epithelium; up-regulation of epithelium morphogenesis; up-regulation of morphogenesis of an epithelium; upregulation of epithelium morphogenesis
Parent terms: is a positive regulation of developmental process; is a regulation of morphogenesis of an epithelium
Regulates: positively regulates morphogenesis of an epithelium
Child terms with annotated genes: prostate induction (1); positive regulation of branching involved in lung morphogenesis (3); renal vesicle induction (3); positive regulation of mesenchymal to epithelial transition involved in metanephros morphogenesis (4); positive regulation of branching involved in ureteric bud morphogenesis (22); positive regulation of otic vesicle morphogenesis (1); positive regulation of epithelial tube formation (9); positive regulation of blood vessel branching (6); positive regulation of endothelial tube morphogenesis (4)
